GO term: mitochondrial transcription factor activity
Species: Mus musculus
Database: Gene Ontology annotations
Description: Interacting with the mitochondrial promoter DNA to modulate transcription by the mitochondrial RNA polymerase.
Identifier: GO:0034246
Synonyms: mitochondrial polymerase transcription factor activity; mitochondrial RNA polymerase binding promoter specificity activity; mitochondrial RNA polymerase core promoter proximal region sequence-specific DNA binding transcription factor activity; mitochondrial RNA polymerase core promoter sequence-specific DNA binding transcription factor activity; mitochondrial RNA polymerase transcription factor activity, sequence-specific DNA binding; mitochondrial sequence-specific DNA binding transcription factor activity
Parent terms: is a transcription regulator activity
Aspect: molecular function
Evidence codes: IBA biological aspect of ancestor; IDA direct assay; IEA electronic annotation; IMP mutant phenotype; ISO sequence orthology; ISS sequence or structural similarity

Genes annotated directly (4):
- Tfam (transcription factor A, mitochondrial): enables, IDA (part of mitochondrial transcription; occurs in mitochondrion) PMID:2628167; ISS; IBA; IEA
- Tfb1m (transcription factor B1, mitochondrial): enables, IBA
- Tfb2m (transcription factor B2, mitochondrial): enables, ISS; IBA; IEA
- Foxo3 (forkhead box O3): enables, IMP (part of cellular response to glucose starvation) PMID:23283301; IEA; ISO
